microRNA set: phenol-containing compound metabolic process (GO:0018958)
Species: Mus musculus
Database: miEAA, GO Annotations indirect mature

microRNAs (1):
mmu-miR-5135
